LPA
Homo sapiens, Harmonizome dataset Pathway Commons Protein-Protein Interactions

lipoprotein, Lp(a). The protein encoded by this gene is a serine proteinase that inhibits the activity of tissue-type plasminogen activator I. The encoded protein constitutes a substantial portion of lipoprotein(a) and is proteolytically cleaved, resulting in fragments that attach to atherosclerotic lesions and promote thrombogenesis. Elevated plasma levels of this protein are linked to atherosclerosis. Depending on the individual, the encoded protein contains 2-43 copies of kringle-type domains. The allele represented here contains 15 copies of the kringle-type repeats and corresponds to that found in the reference genome sequence. [provided by RefSeq, Dec 2009] (NCBI Entrez Gene Database, 4018)

Link: http://www.ncbi.nlm.nih.gov/gene/4018
Set type: interacting protein
Association: protein-protein associations from low-throughput or high-throughput protein-protein interaction data
Measurement: association by data aggregation

Genes (15):
APOH, LRP2, MMP12, MMP13, CELA1, PLAUR, MMP1, FN1, FBLN5, PLAU, FGB, ELANE, MMP3, CANX, PLAT
